Organism: Homo sapiens
Source: GTRD 20.06 (part 1 of 10)
Method: at least one ChIP-seq meta-cluster of the factor in the promoter, -1000 to +100 bp from the transcription start site

Bound genes (27241):
ENSG00000262099, CD300A, ENSG00000270419, ENSG00000267312, SWT1, SLC35B1, GM2A, IL12RB1, PDYN, TEX264, CCDC175, AC115618.1, GABARAPL2, STRN4, ENSG00000258130, HBG2, OR10G8, NOP16, KLF2P4, LOC124903098, NCBP3, AC024614.4, RAP2A, ZNF644, ENSG00000233255,
SLC40A1, TGM4, RN7SL184P, TNFRSF10B-AS1, TXNDC11, PILRA, RHOXF1-AS1, DDB1, ENSG00000233797, JPH4, RBM25, FOXI1, DPH2, DHX30, ENSG00000242176, CANT1, ZNF655, PHYHIPL, CHRNB2, NARS2, SLC44A2, SULT2B1, NDUFA2, RNA5SP283, LUC7L,
CHRM2, PARG, CCZ1B, DHTKD1, AP1B1, INTS14, ENSG00000278934, SIRT7, ENSG00000248621, ENSG00000145979, EIF1AY, ADA2, ADAMTS7P3, FAM197Y10, ENSG00000197582, VKORC1, HPS5, AC134312.3, CORO1B, AL118558.3, ENSG00000278020, GPC6, ENSG00000277496, DCDC2, ENSG00000250529,
JARID2, CAMK2N1, LRRC18, TTC23, EEA1, CATSPER2P1, ZSWIM6, BCAP29, DPF2, AC073314.1, UBE2F-SCLY, ENSG00000254427, AF106564.1, SDC1, PTPMT1, CDC42BPG, AGBL4, FNBP1, LRRTM3, ZNRF1, ENSG00000279694, ANKRD46, PITRM1, RN7SL1, SMO,
DUT, AC120498.9, MIEF1, RING1, CKAP5, DDX11L10, MAMLD1, DHRS13, SACK1G, ANKRA2, ENSG00000251250, ENSG00000260806, ENSG00000275733, TLK2P1, AC112693.1, ENSG00000184012, VGLL2, EXOSC7, GPC3, NDUFS2, ZNF80, NUCB2, ENSG00000251445, AL136361.1, EIF4E2,
RN7SL319P, TMEM70, CHKA, SPX, NCEH1, ENSG00000249650, ENSG00000234567, NAPA, BUD13-DT, ADAMTS15, CLIC1, SCN1B, GAB4, ENSG00000226558, PPP2R5B, ENSG00000242180, ENSG00000228695, DDX6, LCMT1-AS2, AL034548.1, H3P20, DUX4L6, AC106789.1, MT-TP, LIN9,
IGLV1-51, EHBP1, LMCD1, TMEM41A, RAPGEF4-AS1, ENSG00000269188, PIKFYVE, A2M, CDH11, ZNF16, HK3, ABHD4, CIB1, CRYBA1, NUBPL, CSRNP2, REEP1, SLC30A10, RPL21P67, MIR4266, AC126177.3, ADAMTS14, ENSG00000258117, MIR1301, MIR561,
ZNF583, MIR4714, ALDH3B1, ENSG00000226819, ENSG00000174495, MT-TH, RN7SKP50, LINC02135, GNA12, KRT222, AC004771.4, ENSG00000260469, BAX, RNFT1-DT, MSLNL, SLC10A1, AL359711.2, ENSG00000276828, CCDC71L, SOCS5P4, LINC01629, ENSG00000230852, RCC2, IGBP1, CDC14A,
ENSG00000268193, CBX4, MCRIP2, ENSG00000272446, TMEM50B, ENSG00000277971, MARCHF4, SNX7, CD109-AS1, ZMYM3, LINC02175, SCIN, ENSG00000180803, ENSG00000264575, CRADD, OR2J2, LRRC9, TCP1, AC233702.5, RN7SL794P, ENSG00000172014, RPL17P33, AC104135.1, ENSG00000267980, FGFR1OP2,
ZEB2-AS1, ENSG00000256343, ENSG00000226942, GDNF, BMP1, TTC27, ENSG00000279725, ENSG00000179362, MMP24, PAQR9-AS1, MCOLN1, CDCA4, MALL, LRP4, SOS1, HSPG2, OR1H1P, RN7SL525P, FGFR3, PCDHGC3, PCDH19, STX16-NPEPL1, ENSG00000237801, NALF2, UBE3B,
ABHD3, KCNC4-DT, STPG3-AS1, MOG, ENSG00000255045, PARD6G, USE1, DCDC1, FADS2, ENSG00000223393, ARG2, ZNHIT6, KPNA1, TPM3P9, TRAPPC9, LOC124902860, IQGAP2-AS1, OPALIN, RPL35, LINC00901, INCA1, EHD1, SRSF6, AL391497.1, ADAT3,
SMIM24, G3BP1, FAM153CP, ENSG00000267145, ENSG00000235672, CFAP65-AS1, PPARA, ENSG00000277288, MIR5197, ENSG00000261348, ENSG00000257489, TOMM20P2, BCAN, CACNA1G, RPS29, RN7SKP94, HARS2, RNF150, BAZ2A, ZNF547, LINC00261, ENSG00000259685, SPINK9, SCML1, ZNF525,
POU6F1, ENSG00000216966, RNU6-9, PSMC2P1, COPS2, ENSG00000225136, SRGAP1, VWA5B1, ENSG00000271977, AC108002.1, ENSG00000262777, OLIG1, IZUMO1, IGFBP1, LBP, ENSG00000225741, PEMT, IBA57-DT, UBXN4, SNORD115-39, ENSG00000225333, ENSG00000271578, KMT2E, ENSG00000261303, TRBJ2-5,
AL356652.1, LOC124902081, AP001107.4, DMAC2, AL513218.1, ENSG00000253445, NOP2, CBFA2T2, GTF3C5, SEPTIN11, ZFYVE1, DYNLL2, KRT18P43, LMAN2, TJP2, BMS1P4, RIMS3, ENSG00000272693, AC099567.1, NUSAP1, STARD9, LOC729707, WHRN, TNRC6A, TCIRG1,
DELEC1, CNDP1, ASTL, F11R, ENSG00000280150, MRTFB, MAP2K5-DT, HERC3, ENSG00000250517, ENSG00000255200, IL17D, RSL24D1, ENSG00000279378, MAVS, EP300, STMND1, LRRC53, HK2, DUSP1, WDTC1, CERS4, GPR108, RFX6, GON7, ENSG00000231566,
AC103681.2, SCARF1, CEP85, CD4, VSIG10, TMSB4Y, MIR6090, SKIC8, MAP4K1, ENSG00000225975, L1CAM, ELF1, ZNF804B, BOLA1, ZNF445, ENSG00000245958, ENSG00000225779, ENSG00000283138, LMF1, MTFP1, CLTC, PITX3, NDUFAF6, ENSG00000232445, KIF15,
ENSG00000231894, SRSF11, AC124319.2, ZSCAN31, AL604028.1, RN7SKP182, NXT1, PLD3, H1-5, LTBP3, ENSG00000231550, ENSG00000254387, EPPIN, ZMYM6, AP003419.3, UBXN2A, VWA8-AS1, RTRAF, AC110769.2, SYT12, MET, AC106799.1, MIR6731, PALS2, ENSG00000232743,
ENSG00000223714, ENSG00000199480, KLHL24, LINC03062, ENSG00000248349, HS6ST3, PPP3CC, RPL23P7, GPR35, LCEP2, MTIF3, ACADM, ENSG00000230910, MIR2276, ENSG00000260173, HNRNPUL2-BSCL2, STK3, MAB21L3, FCER2, UFC1, AC133552.5, HLA-DPB1, AP002856.3, SAC3D1, AC009133.4,
MTFR2, DYRK2, SCAND1, ZBTB14, ENSG00000250644, PPEF1-AS1, OST4, RASL12, BLTP1, ENSG00000258101, ENSG00000249140, AKIRIN1, MOBP, IL6-AS1, AC015871.4, MPPED1, TVP23C-CDRT4, AC027097.2, AC092634.4, SLC27A1, ENSG00000196605, ENSG00000234983, TEAD2, SLC38A9, ENSG00000277694,
KLK9, OGFRL1, ENSG00000276087, AC008738.2, ENSG00000111671, KLHDC2, LACC1, COPS5, AL450270.1, MACO1, SELENON, SCAF8, PTGER4, SAXO5, STOX2, TCEAL2, SNX27, RNU6-295P, KRT5, AC015563.2, PFKL, TANC1, RNA5SP419, NEK1, AL135787.1,
MZT2A, FKBP14, KANK2, DPYS, RN7SL81P, RN7SKP29, IGHD, UFD1, ENSG00000231976, DGCR2, HILPDA-AS1, ACSL6, UBA6-DT, S100A7A, PLCXD3, ARFGAP3, LEMD1-DT, TICRR, ENSG00000272135, ACTR1A, ENSG00000258253, NAGLU, TMEM215, KHDRBS2, APBB3,
ALYREF, AC026202.1, NPAS1, ENSG00000283316, LMNA, FAM20A, WDR70, RTEL1-TNFRSF6B, FBXO2, IGHV3-37, H1-9P, NDUFS1, LINC01128, ZFAT, OXGR1, MIPEP, NACC1, CEACAM3, CERT1, LHX8, PEX14, THBS2, ATP1A1, LINC01956, ASCC2,
KLHL38, ITGA2-AS1, SH3GL1P1, FOXD2, HNRNPUL1, SNX11, FA2H, PPIAP46, BANP, UNC5C, SEC23A-AS1, RNU5F-1, MAOA, ENSG00000248134, ZNF229, CST11, AL513542.1, AC025262.1, LINC02324, RPL37P12, PRNT, SLC9B1P1, RNU6-126P, ZNF22-AS1, ENSG00000233396,
RPL21P18, LYPLA2, KIF17, TRPV1, CCR7, ZSCAN23, PER2, VOPP1, TSTD2, DDX23, COL8A2, CPN1, DBNL, LIF-AS2, ENSG00000250825, FGF1, SH2D1B, AL139807.1, KCNIP2-AS1, LINC01056, ENSG00000271114, IGLV3-22, SELENBP1, ENSG00000267642, ENSG00000259970,
SULT1C5P, RND3, PLEKHA4, ENSG00000253993, RTF2, ST8SIA5-DT, AC093503.2, WNT10A, AMFR, ABCA15P, NEGR1, CALN1, AC009743.1, ENSG00000280161, IL10, ATRN, PGM2L1, P3H2-AS1, APOLTP, GARRE1, FARP2, ADGB, ENSG00000282502, ATG4D, GGCTP1,
LINC00471, ENSG00000241146, RNU6-751P, AC245187.1, SUPT5H, NSMCE1-DT, CENPE, ENSG00000241985, ENSG00000233225, IL33R, POLR1E, ISG20, LINC02195, CCNB2, AL353658.2, ANKRD31, ANXA8L1, FAM66C, ICAM2, H3C12, ZBED8, RLIG1, ADCY5, RCC1L, ENSA,
PDK4, AP001628.1, ENSG00000279091, CYP4F62P, TMEM11-DT, AL358393.1, CHERP, AL731566.2, ARK2N, CABP1-DT, STXBP1, ENSG00000270761, KCNA2, SGCD, ZNF548, INTS6L-AS1, FOXF2, RALGAPB, AC009133.2, DDX24, EDDM3B, XPO6, TMEM68, ENSG00000211678, MFSD2A,
SHC4, ENSG00000234107, ENSG00000259580, ENSG00000261420, TRAF5, DCLRE1C, LINC02851, LINC00906, SF3B5, FRMD4B, ZNF146, TRBC1, CFAP161, GCNT1P3, ENSG00000255575, SNHG32, GRIFIN, ARHGEF4-AS1, AC034187.1, ENSG00000280485, POTEF, MRGPRE, NFKBIE, HRH3, DGKI,
AL133268.2, CWF19L2, SCARB2, ENSG00000236894, ANTXR1, NKAPL, AC110058.1, KRT18P65, GNA11, PCDH11X, MRPS2, TRIM21, SPOCD1, GAMT, SREBF2, SAR1A, LINC02026, SRRM4-AS1, WRAP73, CYP1A1, NXPE3, NEB, NAP1L1P3, AGFG2, SSBP3,
ZNF711, NPY, AL121782.1, IGHV3-19, ENSG00000279809, ATXN7L2, P2RY2, ENSG00000254929, NOTCH3, POMT1, SNORD43, MBOAT1, METAP1D, MTSS2, TNNC2, GLB1L2, GID4, UFM1, ENSG00000259603, SPOCK1, AC027449.1, SAMMSON, WDR31, AC004877.1, LOC100421023,
ELP5, SUDS3, ANKRD34B, PLA2G2A, AC006449.6, MDGA2, UMODL1-AS1, AC012358.1, ELL2, B3GALT5-AS1, ENSG00000197099, LOC107985535, GFM2, EIF4A1, MTHFS, CPTP, ENSG00000279478, AL355773.1, FAM24A, KDM1A, RPL23AP21, ITPR3, MIR3664, IQCH-AS1, AC018730.1,
KLHL14, FBLN2, ADAP2, ENSG00000256448, RNU2-32P, PACS1, EZH2, ENSG00000280392, SLC5A7, SRSF10, BIRC3, ENSG00000267713, ETFA, SPATA12, TUT1, STC2, GNGT2, BRINP1, AC025741.1, PRPH, ENSG00000227175, ZNF248, ENSG00000275001, EIF3L, FAR2P4,
DCTN5, FHL3, COG6, MIR6722, ENSG00000276690, ENSG00000227538, MAP2K5, IGHV3-50, AC005480.1, TBCA, JKAMPP1, FAM138E, POLR2I, NDUFS5, COX7C, CCDC12, RAB28, AC006504.7, TSC22D4, TRBC2, AL669970.3, FNIP2, ENSG00000266844, TRIM33, ENSG00000225205,
AC004854.2, PLSCR2, KIR2DL4, MOB2, ARMH2, AC005392.3, LOC105371856, SNORD58B, CHGB, ENSG00000274481, ENSG00000230155, NBPF9, KRT86, FAM111A, MT-RNR2, PRSS37, PRIM1, GTF2IP4, AC022211.1, RNU6-1067P, BX470209.1, SMAD3, ENSG00000225513, LIPI, COA7,
IARS1, OR7E47P, CTDSP2, C2orf42, SIRT5, CIAO3, ENSG00000282975, UBE4B, CNDP2, ENSG00000228420, TNIP1, KCNK16, BTN2A3P, AL049629.1, PTPN4, ATOH7, SENP2, SMYD1, PEBP4-AS1, SLC46A2, SPAST, ENSG00000276460, ENSG00000223403, ENSG00000270780, ARHGEF17,
RPL31P36, ENSG00000206120, ZNF236, ENSG00000215478, LINC01565, CPLX1, RIN3, LOC100421527, ENSG00000255267, GABARAP, IARS2, ENSG00000224411, LINC01616, CH25H, PPM1J, PTGES, PPP1R17, COG5, LMBR1L, KRT36, CAPN1-AS1, PABPN1L, AC012313.9, AL356309.2, DSEL,
KIF1C, MAPK14, ENSG00000230992, ATXN7L3, LRP8, USP17L7, IFFO2, ENSG00000228643, GSPT2, ENSG00000235438, HOXA5, RAB29, ETV2, PPP2R5C, FAM204CP, SDF2L1, BACE2, IPO5, ZNF354A, SLC7A3, NT5C1A, RPS29P4, ENSG00000253688, AC010768.2, DUX4L18,
SMC1A, LCA5L, AC025773.1, ZNF641, PRTG, FDXACB1, CCDC47, ANO4, AP001269.4, MIR378D2HG, ENSG00000267827, RNU6-1248P, ENSG00000230039, LOC100133225, ENSG00000267699, SEPTIN1, ANKRD44-IT1, RNU7-40P, MIR3663HG, LOC105369911, PLA2G1B, GABRA4, ENSG00000236407, RGMB, ENSG00000226803,
SSR4, AC009336.1, ENSG00000253552, SRM, TMEM158, IFNA5, RNF141, SLCO5A1, MTAP, SAMD10, EFCC1, DTNA, LYSMD1, EAF1, ENSG00000225850, TRDMT1, RPL21P120, ENSG00000235297, LOC100631243, SNX9, AC093916.1, AC003982.1, LOC124904048, ENSG00000166848, ENSG00000263017,
ROCK2, CTSK, LPAR6, RBBP8-AS1, CCN6, AP000997.2, ENSG00000260624, PPP1R37, AC004875.1, MS4A5, LOC102724178, PREX1, XKR4-AS1, SLC5A4-AS1, ENSG00000181135, SESN3, RYR3-DT, ENSG00000230287, RN7SKP152, DISP2, RPL36AP38, NPSR1-AS1, NBPF14, RPL23AP11, LOC105372524,
GNAT1, DUSP4, EXOC8, RN7SKP168, GPR137C, MIR3132, ENSG00000174930, S100A7P1, ENSG00000232958, LINC02753, SUMO1, CPAMD8, PPP4R2, ENSG00000230035, ENSG00000273701, RPIA, PDE4C, RNU6-570P, TRAJ32, ITLN2, ZC3HC1, DUSP7, SDCBP2, KLHL2, CIMIP6,
PHAF1, RAB3C, STARD10, ENSG00000250839, COLCA1, ABI3, TRA2A, ANGPTL8, AL161638.1, RAP2CP1, ZNF653, H4C8, ENSG00000183514, USH1C, GNAI3, NOB1, TAF13, ENSG00000226085, ENSG00000279532, LOC107985049, NAA50, HGF, AC012506.3, ENSG00000254274, SLC38A7,
NDOR1, DMTF1, CLEC4A, BTC, KLK2, FBXL13, OSBPL1A, AC025857.2, ENSG00000279363, AC022523.1, LMNB1-DT, ADGRL2, ENSG00000235720, ANKRD20A3P, VCL, LINC01635, AC104564.2, ENSG00000246100, CHGA, ACBD5, AL359232.1, SH2D7, ENSG00000257179, MYLK3, AC008738.1,
ENSG00000267180, SNORD95, WNT5A-AS1, DDI2, SHISA4, DEFB104A, MYCN, CDYL-AS1, ENSG00000258417, AL583810.1, AC025465.1, LPCAT4, ENSG00000260342, ENSG00000243085, UMODL1, ENSG00000237580, LOC115308161, ENSG00000216425, ENSG00000277782, TRAM2-AS1, ARL5B, AC009495.3, AC015712.4, AC004948.1, MIR8066,
POU6F2-AS1, POPDC3, GLIS2-AS1, AASDH, LINC00886, EREG, GALNT16, SBSN, SMC5, ZBTB20-AS1, ENSG00000213461, CRTC2, SMG1P1, ATL2, TCF7, AC012307.1, UGT2B11-AS1, ENSG00000254215, ENSG00000234927, OR7E14P, NOS2, PGAP2, AC138057.1, LOC100422513, AC021979.2,
AL080251.1, CHRNA2, CRK, MCM6, FAM156A, UTRN, SLC35A4, ZNF43, LRAT, C6orf141, PPM1L, CMTR1, MRPS27, ZNF594, RAB31, CNTFR, SCNN1D, FEM1B, BX470209.2, DDN, ENSG00000229652, ENSG00000233705, ENSG00000233609, FREM1, RN7SL36P,
STX4, SLC6A18, LINC01585, ENSG00000230104, LACTBL1, ENSG00000254554, AC018541.1, TMEM191B, HAND2, WARS1, ZNF280D, ESR2, ENSG00000236105, TBATA, IDH3A, ENSG00000229259, RPL5P28, UCP2, MYO18B, PURG, MIR3133, ENSG00000254917, TUBGCP5, LINC00705, IRGQ,
GNRHR2, ARHGEF26, TIPE3, LOC124906209, BNIP3, PRDM6, ANXA6, ENSG00000223797, E2F4, FAM239C, RNU6-522P, SNX13, LOC105370887, AP005229.2, AC023302.1, AL132875.2, ARHGAP18, CCS, DUOXA2, HIP1, ENKD1, STARD5, ENSG00000261614, ENSG00000268379, LYAR,
ENSG00000258507, ATG2A, RNU6-45P, PHF21A, ENSG00000236710, ENSG00000280187, MRPS26, MDGA1, USP34, FMO4, LENG8, PSMD14-DT, NAA15, KRT42P, LIF-AS1, TMEM26, PDE3A, AL355490.2, HNRNPM, NODAL, ARRDC3-AS1, DENR, TMEM62, RNU6-429P, GMNC,
KLHDC7B, E2F1, CAPN15, CHADL, RPL27P2, GNPTG, LMTK2, AL118522.1, RNA5SP158, AGPAT5, ZNF252P, AP002840.1, BUB1, ZC3H13, RBIS, LOC102724446, IGHV7-81, OGA, LZTR1, LINC00680, S1PR5, PRODH2, NKX6-3, CALCA, MMP20,
RPS6KL1, ENSG00000232599, ENSG00000283005, ULK3, BIRC2, GJB6, KCNG3, SHISA7, SH2D3A, LOC124900431, ENSG00000274099, PPP3CA-DT, SLC3A2, SATB2-AS1, MIR3649, ENSG00000206832, WWC2, CDH1, PTPRU, RNY1P1, ENSG00000261319, LINC02358, RRAS2, DNAJB2, LOC105377329,
MAP3K19, EIF4G2, AC103719.1, ENSG00000260669, MAP3K12, COPS8P3, AC009955.4, LOC102546299, PARVB, CMKLR1, AC002094.4, BRD3, ENSG00000267282, IGHV7-56, ENSG00000227180, MUC12-AS1, RFX4, CNOT6, HPCAL4, ENSG00000267019, LINC02040, SACM1L, MEIOB, AC106900.1, HOXB13,
SMIM19, OLFM2, AC106791.2, LOXL1, ERVFRD-1, RFFL, ULK1, ENSG00000232334, ENSG00000259683, WDR5B-DT, SRPRB, ENSG00000214077, LPP, SGSM3, LRRC14B, DENND4B, PPP1R1B, ENSG00000237786, NCAPD2, ENSG00000213999, LOC100420576, PHF2, WNT5B, AC120498.2, MTCO2P32,
ENSG00000282889, ARFGAP2, CEP83, AL353747.2, TBCEL, DIABLO, RADX, ENSG00000217835, FOXM1, CD300LG, TUBGCP3, S100A11, PPM1B, PSMB10, DARS1-AS1, PA2G4, IL1RAPL2, YBX3, CYGB, LIN54, ENSG00000213073, PRIM2, ENSG00000254455, MIGA2, STMP1,
AJM1, ENSG00000196295, LYRM2, SLC12A6, STK10, PCTP, MARK2P18, ENSG00000229498, KANK4, SLC66A2, POU2F3-AS1, AC102797.1, USP45, LINC02620, LOC100419755, AC011815.2, CCDC33, CFAP263, ENSG00000230681, VXN, RNU6-709P, KCNJ3, CFAP43, ITGA3, AC136475.5,
ROPN1L, WASHC2FP, DOK5, KLF14, IGLC7, PTGR3, ZNF33B, NLRP4, CXCR4, NYAP1, ENSG00000226519, MTND4P25, CDK5RAP1, RN7SL399P, COCH, AC093642.1, ZNF286A, LINC02688, ENSG00000213118, LOC101927344, ENSG00000256377, AC008735.1, TOMM6, GATM, ZNF20,
ENSG00000259560, AMT, ENSG00000264148, PKN2-AS1, ENSG00000223516, MSMO1, MFNG, AC027458.1, GPBP1, MIR3677, ENSG00000279979, CCT8L1P, NACA, ABCD3, IGHVII-62-1, PRXL2A, FLJ30679, PYCR2, FSD1L, RBBP6, PPCDC, PPM1G, RPSAP13, TRBJ2-2P, MOGAT2,
ENSG00000151611, CORO1A, QRSL1, LINC00851, ENSG00000236580, TMEM198, TMEM9B, BARD1, SCAPER, SLURP1, YME1L1, NFIL3, SYCE3, EPOP, FBXO48, CA9, GIMAP2, TMEM63A, NEK4, OPCML, SEPTIN9-DT, LOC100419058, ENSG00000223586, KRT18P9, PPIA,
ZNF212, ENSG00000281941, RSPH14, TBC1D8B, HCRTR2, CTSL3P, BRCA2, RPL3, TRIM64B, TMEM129, DUS2, GLE1, ENSG00000261071, ACTN2, ENSG00000235214, ENSG00000270512, ENSG00000141979, OR5C1, INSL6, CEP295NL, ENPP7, ENSG00000279791, MT1HL1, ENSG00000254042, TMEM100,
AC017116.1, ACP5, ENSG00000283635, GALR3, PLBD2, PTCH2, SPATS1, TFAM, ENSG00000258999, FLCN, LRG1, GREB1, HIF1AN, ELFN1-AS1, ENSG00000263958, LOC101927253, TOR1AIP2, U2AF1L4, PINK1, KCNH2, LOC105374042, RNU6-7, RTF1, ENSG00000166984, LOC102724023,
MCF2L, LOC101926964, KCNK9, ENSG00000237864, GIMAP6, GLA, CYP2A7, UBA52P9, MEMO1P4, TEX261, GNPNAT1, ENSG00000267640, MRPL11, C19orf73, GTSE1-DT, SEMA3G, OR7A17, MAB21L2, PLAAT5, LOC124904668, MEIS3P2, GLRX, TMEM263, CR1L, DIP2C,
RPL34, ENSG00000176124, CKS2, HOXC6, IHO1, NPNT, COPG2, TNFRSF10B, SNHG31, IFNL3, ENG, ENSG00000269516, C3P1, LOC100419515, TRBV23-1, CTF1, TRIM77, GDPD5, ERCC6L, AC022336.2, ENSG00000223503, RABGEF1, PRH1, POLR1F, NOTCH1,
RN7SKP195, CASP10, PRANCR, ENSG00000272145, ENSG00000258677, PDSS1, FEM1A, GDPGP1, ATP4B, UPP2, ENSG00000265257, SEC22C, SDHB, ENSG00000231070, RPAP1, RBM6, MIR1322, IPMK, AC092675.1, TXNDC16, RNU6-742P, DSCAML1, SDE2, MIR4638, PRKAR2A,
ARL1, CDH2, POGLUT2, LINC02443, HMGB4, LOC100506274, FLACC1, FADD, AF064860.1, MIR4798, LINC01209, BTNL2, ENSG00000230661, SETD6, CYP2T1P, CEP57L1, RNA5SP206, C16orf46-AS1, HS2ST1, AC011524.1, ENSG00000273623, HMG20B, CHUK, ENSG00000234356, SYT9,
DECR1, LOC124909376, AC084024.3, PDE6D, FAM133B, TLCD4-RWDD3, RNF180, ENSG00000168852, PLA2G4A, TMPRSS9, GLIS3, ENSG00000273154, PDCD2, ENSG00000259334, IL36R, DUX4, C10orf53, AC092954.1, TRPC6, ENSG00000272647, CFAP298-TCP10L, PRR14, FGFR3P6, TLCD1, NCKAP1L,
ENSG00000187762, HAUS2, ANAPC16, MRPL15, SCUBE1, RNA5SP140, ENSG00000250091, CHID1, ARMC2, METAP1, LRRC1, AL032821.1, LYPD6, STK38, RABEP1, C1orf50, ADAMTS12, PICSAR, ENSG00000201078, SFRP4, GPR155, FAR2, NEK5, CDH24, ERMP1,
MSN, ENSG00000268473, STK32C, NSUN3, AC004052.1, ENSG00000251529, AC122719.2, LINC00933, AC100871.2, ENSG00000233304, GRAMD1A, ALDH16A1, SNORD59A, LPAR1, GRIN1, SNX14, PKMYT1, CDC50B, KANK1-AS1, LOC402279, LRRC4C, RAB37, ST6GALNAC1, ENSG00000179141, TSKU,
AKR1E2, AP003071.1, KRT18P12, ZNF674-AS1, WAPL-DT, TRPC4, KISS1, FGFR4, LINC00964, SERINC2, ACKR1, OR9G1, APOB, PNPLA6, HOXB6, MMP26, ENSG00000270673, GNLY, ENSG00000280096, CPNE5, GMIP, GBA2, LAMTOR4, GPAM, SAP30-DT,
ZNF451, RN7SL518P, LINC02729, ENSG00000244301, PTCD3, SRRM2-AS1, ENSG00000214646, TRBV5-6, AC092376.1, ENSG00000231480, PID1, ENSG00000228158, GCNAP1, AC107952.2, SYCP2, Z83851.2, C9orf40, ENSG00000258316, FKBP15, ZXDC, STAT6, OXT, ELP6, ENSG00000226968, ZBTB42,
GART, YIPF4, FGF10-AS1, ENSG00000230641, TSACC, UGT8, RNA5SP146, AC008667.4, ENSG00000255669, PPP2R3A, ENSG00000279437, ENSG00000254002, TXNRD1, OR52K1, SNORD114-17, DAP, AC091043.1, ENSG00000277311, YTHDF2, ELMO2, UBE4A, RTL5, PIK3CD, NPR3, UBE2D1,
LTBP2, COQ5, ROBO3, LAT, RNA5SP162, ENSG00000213209, AC092468.1, FAT2, GTPBP4, ENSG00000225446, DSG2, ANTXRL, ENSG00000250103, IPO13, ENSG00000275688, TTLL7, ARR3, ENSG00000254842, ENSG00000257657, DPY19L2P3, SEMA6A-AS2, GAS2L1P2, LGMN, CACNB1, ETV7,
PLK5, AL390816.1, SIN3A, CD38, MIR6818, RNU6-906P, ENSG00000260018, RN7SL148P, MPHOSPH10, ENSG00000255727, ENKUR, BCL11A, EED, DCHS2, ENSG00000271138, ENSG00000264834, AC090213.1, AC138207.4, ANAPC2, FBXL19-AS1, EFNA4-EFNA3, PRUNE2, ZFAND6, ENSG00000276528, ENSG00000268870,
CFL1, ENSG00000251357, UTP18, GFAP, GABRB2, COL22A1, LINC02499, ZNF410, TMEM115, LINC03082, ENSG00000278952, ENSG00000282840, AC087752.3, MYO6, ARPC5, TOX-DT, AC116021.1, NFAT5, ENSG00000280262, IGSF22, TXNDC2, MVK, SDK1, PER3, RPL7P3,
GDE1, ENSG00000231398, THOC7, AC004870.4, PLAC9, ENSG00000279703, ENSG00000270313, SLF2, FAM120A, MIR454, ATOH8, GNAO1, LOC100419318, BNIP1, ENSG00000180385, FAM131A, GGTA1, LMNB1, NSMCE3, DENND1A, CRELD1, SMG9, ENSG00000269307, TRPV5, LRRC55,
JMJD1C-AS1, AC074286.1, NTMT1, ENSG00000280180, ENSG00000258304, PLA2G5, SSC4D, INHBB, LMX1B-DT, TMTC1, KRABD1-AS1, TAF15, NR2C1, ZNF316, ZFAND3, AKIRIN1P1, MIR6505, LOC100652960, PEX5, AP001442.1, AP001107.6, CIDEB, AC068389.1, LINC02423, AL603839.1,
IER5, POPDC1, FOSL2, UQCR11, PIWIL1, PDLIM3, PERP, RPS26P45, RN7SL774P, MIR3942, AL365436.2, RPS3, ENSG00000280683, FAN1, H4C5, NDUFC2, MIR4480, RBMX, LINC02608, KRTAP10-7, KATNIP, TMEM205, EME2, LINC02882, ENSG00000254732,
ADAMTSL5, ATXN7, GGCT, RNF115, NALT1, IPO7, SPRYD4, LCE3A, ENSG00000224334, LINC01339, ENSG00000281039, OR52V1P, ANXA13, ROBO1, ZC3H8, RNF113A, THAP9, AC010632.2, ENSG00000233328, ENSG00000251312, AC087893.2, AC148477.4, ENSG00000231906, CAMSAP3, YWHAG,
ENSG00000283201, FARP1-AS1, TRGV1, MAPK7, ABCB9, AC126177.8, SMC1B, ENSG00000283515, PELO-AS1, SLC38A4, IRAG1-AS1, ABCA5, LOC100420899, CFAP65, NT5DC1, SLC35F2, TRIM15, PRELID3BP5, FGF14-IT1, HTR1E, MIR5705, CLNS1A, WTAPP1, BACH2, LOC102723690,
MIER3, PROKR1, TBC1D2B, TTC6, ENSG00000226188, ELAPOR2, ENSG00000279880, ENSG00000272710, ZNF709, IMPA2, IGFBP6, ZCCHC12, NKAIN2, ENSG00000230626, AC022498.1, ENSG00000280215, RNU7-128P, AL008638.3, MED28P3, ENSG00000269961, RHBDF2, ENSG00000215105, ENSG00000233695, PLEKHG2, AC100791.2,
POU2F3, GJB1, ENSG00000227001, ZSWIM8, METRN, AC016383.1, POU3F2, DUSP3, AC022447.5, H3-3A, PXK, ENSG00000250986, ABTB2, LIN52, BRAF, TCN2, RN7SL160P, KISS1R, MIR3131, MANEAL, ENSG00000254537, UBASH3B, ENSG00000224728, ENSG00000253720, CHAMP1,
RNU5F-8P, TRIM60, AL359317.1, MTHFR, ENSG00000263146, ZNF284, LINC00667, ENSG00000276991, XRCC2, ENSG00000248423, TPSG1, KLRG2, POLR1C, NRDC, LDAF1, GLI3, MINPP1, NUDCD1, GPAT4, HERC2P2, CATIP-AS1, NRK, STAT4, RNF10, JAZF1,
CHPF2, ENSG00000254255, POLG-DT, GATA3-AS1, LOC780529, EPHX3, LINC02684, LINC02870, H3C11, HAO2-IT1, ELK3, RNF183, KATNBL1, ATR, LNX1, FIBCD1, TRPM2, ENSG00000200379, ENSG00000268222, ABHD2, PIGN, ANKRD29, TRG-AS1, TTC9B, SLC41A2,
LAMP5, ZSCAN21, ZNF585A, ZNF587, ENSG00000205716, ANAPC13, AR, AC083841.2, LINC02683, CPLANE1, ENSG00000274265, RPL7L1, ENSG00000199975, PTGS2, ENSG00000233673, ENSG00000214369, Z98884.1, NEUROD1, ENSG00000259781, SCGB1D4, SH3BP4, TBC1D16, ENSG00000224908, SPDYE4, TMEM168,
ENSG00000239408, AGAP1, ENSG00000270110, APBA2, MT-TW, MRPL48, ENSG00000249981, HRAS, NCKAP5-AS2, LOC124902940, MAPT-IT1, CYP4A44P, AP001880.2, TFAP2D, SRFBP1, RAD51D, ENSG00000281273, ENSG00000250448, LOC105372107, RUBCN, COMMD1, ENSG00000271949, AL160271.2, RN7SL101P, FAM193B,
C1QTNF1, PDPR2P, FNDC11, SNORD45C, ENSG00000230500, ENSG00000174403, TMA7, LOC101927847, POP5, WDR62, ENSG00000272692, RNU6-663P, MAFA-AS1, AL445288.1, ENSG00000229036, NDRG4, ENSG00000224666, ENSG00000223813, ENSG00000242675, ENSG00000272298, URB2, Z82198.1, FOXQ1, CYP2J2, TSPAN12,
SLC25A5, AC006238.1, CKM, SF3B1, SIM2, ZBTB18, MCHR1, ECPAS, AC091819.2, CD3G, PPP1R12A, ZNF674, RPL18, ENSG00000255182, AC018521.4, LRTM1, ENSG00000269154, LINGO1-AS3, OR7E85P, AC008655.2, ATP9A, ENSG00000205360, FGFBP3-AS1, TRBV6-4, RNU6-878P,
SPINK2, ENSG00000239443, CLPSL1, AGBL1, ENSG00000236355, RNA5SP85, KCTD14, ING3, GADD45G, CDKN2D, DLG1, KRT1, ENSG00000259157, KPNB1, AC246785.3, PYROXD2, TCF24, FAM3B, ZNF430, MRGPRF, CDNF, ENSG00000226827, RAB5B, AL133167.1, UBL5,
KRT72, RPL11P1, CSNK2B, FASTKD1, AL049541.2, GNAQ, C14orf180, HECA, ENSG00000262488, CDCP2, LRR1, IMPACT, MIR4790, PCDH7, SPA17, GRIN2B, LOC124904963, AP001999.1, XPC, NAV1, R3HDM4, SERPINE3, PECR, AC093904.4, SLC30A5,
C19orf25, AC008456.1, ENSG00000262000, KIF1A, ENSG00000249262, LOC101928782, CRACD, ENSG00000226435, DOCK10, HSPD1, PPP1R16A, LGALSL, TMEM184A, WDR53, PSMA5, EMC8, RNU6-764P, NIFKP4, PFDN1, MTND1P26, AL596094.1, POLR2J4, RUNX3, GPC6-AS1, ZBED5-AS1,
ENSG00000259060, RNU6-1044P, LINC01892, BBIP1, ERG, MYO16, GPM6B, ENSG00000258656, LRRC63, EVC2, PARVG, ADCY3, BX255923.1, KIF2C, RPRD1A, MGST1, TSPAN7, NGB, ENSG00000214145, DDX39A, ERN2, LOC124900275, AK8, IFT74-AS1, MAN2B2,
MRPL19, CKS1B, ENSG00000225026, MCIDAS, ENSG00000275315, ENSG00000251299, ENSG00000277119, GOPC, NCOA3, RPN2, MFN2, AC005696.1, RN7SL371P, ENSG00000223653, ATXN7L1, SPOP, MED15, DLGAP1, LAYN, USP44, AC084398.2, GIPC3, CFAP54, TMEM125, ZNF107,
SAP130, DACT2, KITLG, MLN, OR52P1, AUH, ENSG00000250387, PDRG1, AC017104.3, TRAPPC4, ENSG00000254906, SNHG29, ZBTB6, ZNF267, NPM3, SZT2, ENSG00000259285, ENSG00000275674, ITGAL, MCCC1, ENSG00000225943, CFAP276, PPP3CB-AS1, AC091153.4, TBX19,
AC009271.1, SLC47A1, HGH1, PEX39, ENSG00000249590, RPL11P2, ENSG00000226067, AC010099.4, ENSG00000277602, SP3, VCAN-AS1, AL512380.2, TMEM63B, TMEM229B, AC068205.1, POC1B-GALNT4, DOCK8, GRHL2, C21orf91, RFX8, SNHG15, NFIX, AC103563.2, PTCD2, NORAD,
ZNF780A, DAAM2-AS1, USP5, UTP25, PLPP4, LINC01066, EPHB1, RFKP6, ENSG00000268750, AC078789.1, TMEM123, PRKCZ-DT, TRGV7, TNFSF13B, NKX2-2, DGLUCY, ENSG00000271040, SLC12A1, LOC100132078, LINC02561, ALDH6A1, IRAK4, DCAF7, AP002478.2, TSNAXIP1,
PNMA3, LINC02226, CENPQ, MEAF6, ENSG00000258120, CSF1R, ASCC1, RN7SL470P, SRSF9, EID3, ANKDD1A, AL138689.1, JRK, LINC01425, AC098850.2, RPS14, AL365295.1, LOC101929021, SYT6, ENSG00000274798, ENSG00000267599, CAPN10, SNAI1, LOC105372705, ATXN8OS,
LOC100287808, CLASRP, APC, C6orf132, PRRX2, CTIF, KIAA0586, HACD3, SNORA57, IQCC, ENSG00000268153, ENSG00000261884, FAM99A, RNU4-70P, ENSG00000228274, TMEM191C, AC100797.1, AC073896.3, ENSG00000232057, LOC124907978, ADAMTS17, AL512598.1, ENGASE, RBM41, CMTM3,
AC020911.1, PTPN11, ZNF514, CD1D, ENSG00000186184, HNRNPCP7, UBE2G1, LOC100287148, GLIPR2, ENSG00000233189, ENSG00000254111, MIR124-2, URAD, AL050343.3, ENSG00000259424, PDE4D, PGK1, CACNA1G-AS1, ENSG00000267426, GRTP1, LINC03066, MLXIP, AL136964.1, EPB41L5, AC090826.2,
CCDC43, NEK2, TUBB2B, NEDD8, EMC6, IL17A, INKA2, ENSG00000258959, HRG, EPB41L1, NOL7, C1orf53, CNTN1, PTAFR, ENSG00000223620, VPS51P14, AC113391.1, ZNF862, DYNC2LI1, ETNPPL, AC084819.1, HECTD1, MYRF, NOL4, ENSG00000230091,
PITPNM1, TGFBR3L, RHOV, NPM1, MRM2, TNNT2, GRM8-AS1, HMGCR, ASS1, LINC02371, ENSG00000276003, RNVU1-21, ENSG00000236646, DNASE1L2, DMXL2, ACOT13, DGCR5, DEF6, STRN, SERINC3, MAL2, CNPY1, C1QTNF6, CSF2RB, NMT1,
ATOH1, GPR199P, ENSG00000253182, USF1, ENSG00000230051, CBLL1, SORCS3-AS1, NDUFB2, ENSG00000272476, PIK3R2, LRRN4, RBM27-POU4F3, CIAO1, NEUROD4, ENSG00000279014, TIMM8B, MAP7D3, MSLN, ENSG00000268889, AL365181.4, GCK, ENSG00000280070, PRAC1, TTYH3, ENSG00000246596,
AC002101.1, NDFIP2-AS1, ZNF84, RXFP3, ENSG00000125695, ADORA2A-AS1, HNRNPCP9, IDE, ENSG00000229282, CYP4X1, OR10D1P, AL390835.1, PSMG3-AS1, TAAR2, AKT3, ITPKA, FAM163B, ZNF768, NCBP1, LOXL3, RNA5SP359, LINC02492, SH2D4B, SELP, COL28A1,
GJD4, TNNT3, PLEKHG6, RWDD3, ITGB5, DRAP1, TPRG1LP1, NPL, CPNE6, ENSG00000270655, NGDN, CYSTM1, MT-ND4, MIR30B, NPRL2, ZNF799, TRIB1, UBE3A, ECE2, NOTCH2, BORCS7, LOC645266, ILF2, AC079949.2, RPS17P6,
RN7SL498P, USP40, ENSG00000258476, AC005479.2, AC110288.1, WDR20, ERI2, EDRF1, DDC, AC074044.1, DDX56, COL13A1, MIR6823, NPDC1, RN7SKP197, HOGA1, ADCYAP1, ATP11A, AC006538.3, CA12, ABT1, MIR1207, RNU6-765P, IL1RAP, ARHGAP33,
SAXO3, AL096869.3, SMARCC1, TMEM131, C4orf51, ENSG00000213946, RNA5SP488, ENSG00000229086, ASAH1, RPSAP38, FCHO1, ENSG00000279388, ENSG00000231441, ZNF843, ADCK2, AC114912.1, AC138904.3, ADCY9, ITGB3BP, LINC00939, RRBP1, ENSG00000230769, ZIC3, MT-CO1, ACER2,
ENSG00000259917, PTX3, TRAV5, LRIG3, MOCS1, CFAP144, KCNJ13, ENSG00000237854, SPATS2L, MAP2K6, TCF25, ZNF764, FAM120C, DHX15, SECISBP2, ENSG00000250853, PRRG4, ENSG00000256292, FUOM, SUSD2, SNF8, AC078909.1, ARMCX2, RPL21P130, EVC,
NANOS1, ENSG00000226664, ENSG00000248347, DRGX, SIGLEC5, WDR90, MRTO4, ENSG00000280450, CWC15, CYB5A, ENSG00000232908, KRTAP5-AS1, AC233992.3, RNVU1-3, TTBK1, IL24, THAP3, EPX, AOPEP, EPC2, B3GALT6, LINC01990, ENSG00000271222, IGF1, GYS1,
ENSG00000237980, AC026471.5, TRAV38-1, LINC02200, AC011500.3, CHRAC1, SYNAGE, FRMPD1, MIR181A2, NHERF2, LINC02482, ENSG00000219622, CELF6, RNU6ATAC2P, ENSG00000232375, GCNT3, PRKCQ, ENSG00000250346, RN7SL372P, ENSG00000253383, ENSG00000239995, AC011333.1, ENSG00000233792, WRN, C20orf141,
TENT5D, LRP4-AS1, CDH10, CRB2, UBXN1, ITGAE, SSH2, RNA5SP139, ANKRD44, TUBGCP6, SEZ6, ENSG00000232793, ENSG00000272269, LINC00639, FIG4, PAWR, CCNI2, AC008875.1, KRT16, FAM241B, LOC100132669, RIMBP2, NME5, TMEM74B, PTP4A2,
ENSG00000216723, LARP1BP2, RPS15P9, CYP27C1, LDHC, RNU1-91P, HELZ2, AP003171.1, LINC00484, ODAD2, ENSG00000271889, NTPCR, NNMT, AP000781.1, SPOCK3, DPH3, UBAC1, ENSG00000271378, NUP88, DDX46, TTLL5, ENSG00000235333, ENTPD5, PLGRKT, OR7E161P

Factor: SUZ12 (SUZ12 polycomb repressive complex 2 subunit)
